# RUNX1 regulates estrogen receptor mediated transcription

Organism: Homo sapiens
Source: miEAA, miRPathDB Reactome mature

microRNAs (3):
- hsa-miR-145-5p
- hsa-miR-221-3p
- hsa-miR-18a-5p
